Organism: Macaca mulatta
Source: Gene Ontology annotations
Aspect: biological process
Evidence codes: IEA electronic annotation

Genes annotated directly (3):
- APOA1 (apolipoprotein A1): involved in, IEA
- NOTCH1 (notch receptor 1): involved in, IEA
- NOTCH4 (notch receptor 4): involved in, IEA

GO term: negative regulation of cell adhesion molecule production
Any process that decreases the rate, frequency or extent of cell adhesion molecule production. Cell adhesion molecule production is the appearance of a cell adhesion molecule as a result of its biosynthesis or a decrease in its catabolism.
Identifier: GO:0060354
Parent terms: is a negative regulation of cellular process; is a regulation of cell adhesion molecule production
Regulates: negatively regulates cell adhesion molecule production
